# Reduced erythrocyte galactokinase activity

Organism: Homo sapiens
Source: Human Phenotype Ontology gene annotations

Activity or concentration of in the level of galactokinase (EC 2.7.1.6) in erythrocytes below the lower limit of normal.

Genes with this phenotype in their diseases (1):
- GALK1 (galactokinase 1): galactokinase deficiency (OMIM:230200, 2/2)

Identifier: HP:6000723
Parent terms: is a Abnormal erythrocyte enzyme concentration or activity
